# Transport Along Microtubule (GO:0010970)

Organism: Homo sapiens
Source: Enrichr library GO Biological Process 2026
Set type: genes annotated to a Gene Ontology biological process
Resource: http://www.geneontology.org/

Genes (54):
COPG2, TUB, IFT172, LCA5, MAK, BLOC1S2, DYNC1I2, FHIP1B, RPGR, CILK1, IFT70A, APBA1, BAG3, BLOC1S1, KXD1, CLIP3, BORCS5, IFT27, APP, SNAPIN, FHIP1A, LCA5L, INTU, IFT52, HOOK2,
ARHGAP21, SPG11, IFT56, KIF3B, FUZ, IFT70B, AKTIP, HOOK3, KIFBP, RABL2B, CDC42, IFT81, CAMSAP3, IFT46, COPG1, IFT54, WDR35, BORCS8, WDPCP, IFT122, DYNC2I2, BORCS7, IFT57, IFT88, FHIP2A,
BORCS6, DYNC1I1, HOOK1, DAW1
